# SPHK2 (sphingosine kinase 2)

Organism: Homo sapiens
Source: PTMsigDB
Category: kinase substrate sites from in vitro kinase-to-phosphosite screens

Substrates and sites (20):
- ALYREF (Aly/REF export factor): S8
- APEH (acylaminoacyl-peptide hydrolase): S185
- CAST (calpastatin): S380
- FTSJ3 (FtsJ RNA 2'-O-methyltransferase 3): S688
- GPS1 (G protein pathway suppressor 1): S464
- HSP90AA1 (heat shock protein 90 alpha family class A member 1): T725
- HSP90AB1 (heat shock protein 90 alpha family class B member 1): S164; S718
- HSPA8 (heat shock protein family A (Hsp70) member 8): S362
- INF2 (inverted formin 2): S1194
- MASTL (microtubule associated serine/threonine kinase like): S552
- MYL6 (myosin light chain 6): T22
- NAP1L4 (nucleosome assembly protein 1 like 4): S125
- NASP (nuclear autoantigenic sperm protein): S433
- SEC16A (SEC16 homolog A, endoplasmic reticulum export factor): T1147
- SPHK2 (sphingosine kinase 2): S425; S428; S340; S355; S328; T444; T345; T330
- SYNRG (synergin gamma): S312
- TPM3 (tropomyosin 3): T241
- TPM4 (tropomyosin 4): T241
- YBX3 (Y-box binding protein 3): T158
- ZRANB2 (zinc finger RANBP2-type containing 2): S181
